interleukin-22 receptor activity
Mus musculus, Gene Ontology annotations

Combining with interleukin-22 and transmitting the signal from one side of the membrane to the other to initiate a change in cell activity.

Identifier: GO:0042018
Synonyms: IL-22 receptor activity; IL-22R
Parent terms: is a cytokine receptor activity
Aspect: molecular function
Evidence codes: IDA direct assay; IEA electronic annotation; ISO sequence orthology

Genes annotated directly (2):
- Il22ra1 (interleukin 22 receptor, alpha 1): enables, IDA (part of negative regulation of inflammatory response; has input Stat3; directly positively regulates DNA-binding transcription factor activity, RNA polymerase II-specific) PMID:28811323
- Il22ra2 (interleukin 22 receptor, alpha 2): enables, IEA; ISO
